# Regulation of Insulin Receptor Signaling Pathway (GO:0046626)

Organism: Homo sapiens
Source: Enrichr library GO Biological Process 2026
Set type: genes annotated to a Gene Ontology biological process
Resource: http://www.geneontology.org/

Genes (53):
- AHSG (alpha 2-HS glycoprotein)
- BLVRB (biliverdin reductase B)
- C1QTNF12 (C1q and TNF related 12)
- CUL7 (cullin 7)
- ENPP1 (ectonucleotide pyrophosphatase/phosphodiesterase 1)
- ERFE (erythroferrone)
- FBXW8 (F-box and WD repeat domain containing 8)
- FFAR3 (free fatty acid receptor 3)
- FUT7 (fucosyltransferase 7)
- GKAP1 (G kinase anchoring protein 1)
- GRB10 (growth factor receptor bound protein 10)
- GRB14 (growth factor receptor bound protein 14)
- GRB7 (growth factor receptor bound protein 7)
- GSK3A (glycogen synthase kinase 3 alpha)
- IGF2 (insulin like growth factor 2)
- IL1B (interleukin 1 beta)
- INPP5K (inositol polyphosphate-5-phosphatase K)
- INS (insulin)
- IRS1 (insulin receptor substrate 1)
- KANK1 (KN motif and ankyrin repeat domains 1)
- MAPKAP1 (MAPK associated protein 1)
- MTOR (mechanistic target of rapamycin kinase)
- MZB1 (marginal zone B and B1 cell specific protein)
- NCK1 (NCK adaptor protein 1)
- NUCKS1 (nuclear casein kinase and cyclin dependent kinase substrate 1)
- OGT (O-linked N-acetylglucosamine (GlcNAc) transferase)
- PID1 (phosphotyrosine interaction domain containing 1)
- PIP4K2A (phosphatidylinositol-5-phosphate 4-kinase type 2 alpha)
- PIP4K2B (phosphatidylinositol-5-phosphate 4-kinase type 2 beta)
- PIP4K2C (phosphatidylinositol-5-phosphate 4-kinase type 2 gamma)
- PRKCB (protein kinase C beta)
- PRKCD (protein kinase C delta)
- PRKCQ (protein kinase C theta)
- PRKCZ (protein kinase C zeta)
- PTPN1 (protein tyrosine phosphatase non-receptor type 1)
- PTPN11 (protein tyrosine phosphatase non-receptor type 11)
- PTPN2 (protein tyrosine phosphatase non-receptor type 2)
- PTPRE (protein tyrosine phosphatase receptor type E)
- RBX1 (ring-box 1)
- RPS6KB1 (ribosomal protein S6 kinase B1)
- SIK2 (salt inducible kinase 2)
- SIRT1 (sirtuin 1)
- SLC27A4 (solute carrier family 27 member 4)
- SNX5 (sorting nexin 5)
- SOCS1 (suppressor of cytokine signaling 1)
- SORBS1 (sorbin and SH3 domain containing 1)
- SORL1 (sortilin related receptor 1)
- TNS2 (tensin 2)
- TRIB3 (tribbles pseudokinase 3)
- TSC2 (TSC complex subunit 2)
- UCN2 (urocortin 2)
- VWA2 (von Willebrand factor A domain containing 2)
- ZBTB7B (zinc finger and BTB domain containing 7B)
